viable stubby vegetative cell
Schizosaccharomyces pombe, PomBase single-locus phenotype annotations

A cell morphology phenotype in which a vegetatively growing cell is viable, but the cell diameter is larger than normal and the cell length is shorter than normal.

Identifier: FYPO:0002106
Synonyms: stubby viable cell during vegetative growth; stubby viable vegetative cell; viable watermelon-shaped vegetative cell
Parent terms: is a stubby vegetative cell; is a viable vegetative cell with abnormal cell shape; is a viable vegetative cell with increased cell diameter
Child terms with annotated genes: viable curved stubby vegetative cell (4)

Genes whose perturbation gives this phenotype (81):
- gpa2 (heterotrimeric G protein alpha-2 subunit Gpa2): gpa2delta (deletion, experimental phenotypic) PMID:25373780
- mpr1 (histidine-containing response regulator phosphotransferase Mpr1): mpr1delta (deletion, microscopy) PMID:23697806; mpr1delta (deletion, microscopy) PMID:10940030; mpr1delta (deletion, microscopy) PMID:11758939; 1 more
- erd1 (EXS domain-containing protein): erd1delta (deletion, microscopy) PMID:23697806
- pmk1 (MAP kinase Pmk1): pmk1+ (wild_type, Overexpression, microscopy) PMID:9135147; pmk1delta (deletion, microscopy) PMID:9135147; pmk1delta (deletion, microscopy) PMID:10365961; 1 more
- cdc42 (Rho family GTPase Cdc42): GFP-cdc42 (fusion_or_chimera, Not assayed or wild type, microscopy) PMID:25837586; cdc42+ (wild_type, Overexpression, microscopy) PMID:8846783
- gto1 (alpha-glucosidase): gto1delta (deletion, microscopy) PMID:23697806
- sts5 (Dis3L2-like 3'-5'-exoribonuclease): sts5-7 (unknown, Not assayed or wild type, microscopy) PMID:8886983
- rga6 (Rho-type GTPase-activating protein Rga6): rga6delta701-733 (partial_amino_acid_deletion, Overexpression, microscopy) PMID:26960792; rga6delta (deletion, microscopy) PMID:23697806; rga6delta (deletion, microscopy) PMID:26960792
- ypa2 (serine/threonine-protein phosphatase 2A activator 2): ypa2delta (deletion, experimental phenotypic) PMID:25373780
- cps3 (zinc finger protein Cps3): cps3delta (deletion, experimental phenotypic) PMID:25373780
- myo52 (myosin type V): myo52delta-tail (partial_amino_acid_deletion, Not assayed or wild type, microscopy) PMID:23051734; myo52delta (deletion, microscopy) PMID:16421926; myo52-1320-1516 (partial_amino_acid_deletion, Not assayed or wild type, microscopy) PMID:16421926; 2 more
- pmp1 (dual-specificity MAP kinase phosphatase Pmp1): pmp1delta (deletion, microscopy) PMID:23697806; pmp1delta (deletion, microscopy) PMID:9427748
- fnx1 (vacuolar amino acid transmembrane transporter Fnx1): fnx1+ (wild_type, Overexpression, microscopy) PMID:9710608
- par1 (serine/threonine protein phosphatase PP2A regulatory subunit B-56 Par1): par1+ (wild_type, Overexpression, cell growth assay) PMID:11380623
- ppk26 (PAN complex subunit Ppk26): pan302delta (deletion, experimental phenotypic) PMID:25373780
- dip1 (endocytosis protein Dip1): dip1delta (deletion, experimental phenotypic) PMID:25373780
- rga8 (putatiRho-type GTPase-activating protein Rga8): rga8delta (deletion, microscopy) PMID:23697806
- ekc1 (protein phosphatase regulatory subunit Ekc1): ekc1-163 (unknown, Not assayed or wild type, cell growth assay) PMID:12773390
- pps1 (CDP-diacylglycerol-serine O-phosphatidyltransferase Pps1): pps1delta (deletion, microscopy) PMID:27852900
- erp2 (COPII-coated vesicle-associated protein Erp2/3/4): erp2delta (deletion, microscopy) PMID:23697806
- rdi1 (Rho GDP dissociation inhibitor Rdi1): rdi1delta (deletion, microscopy) PMID:23697806
- gdt1 (GDT1-like protein): gdt1delta (deletion, microscopy) PMID:42742843
- rct1 (RRM-containing cyclophilin Rct1): rct1+ (wild_type, Knockdown, microscopy) PMID:17339332
- ptc4 (mitochondrial serine/threonine protein phosphatase PP2C catalytic subunit Ptc4): ptc4delta (deletion, cell growth assay) PMID:10436019
- cys11 (cysteine synthase): cys11delta (deletion, experimental phenotypic) PMID:25373780
- pmr1 (P-type calcium transport ATPase Pmr1): pmr1delta (deletion, microscopy) PMID:14723709
- myo2 (myosin II heavy chain myo2): myo2-S1444A (amino_acid_mutation, Not assayed or wild type, microscopy) PMID:15184401
- vps45 (vacuolar sorting protein Vps45): vps45delta (deletion, microscopy) PMID:23697806
- lac1 (sphingosine N-acyltransferase Lac1): lac1delta (deletion, microscopy) PMID:23697806
- fim1 (fimbrin): fim1delta (deletion, microscopy) PMID:23697806
- asl1 (O-glucosyl hydrolase Asl1): asl1delta (deletion, microscopy) PMID:23697806
- for3 (formin For3): for3delta (deletion, microscopy) PMID:25422470; for3delta (deletion, microscopy) PMID:22137473
- alg5 (dolichyl-phosphate beta-glucosyltransferase Alg5): alg5delta (deletion, microscopy) PMID:23697806
- myo1 (myosin I myo1): myo1delta (deletion, microscopy) PMID:23697806; myo1delta (deletion, experimental phenotypic) PMID:25373780; myo1delta (deletion, microscopy) PMID:11260263; 1 more
- pub1 (HECT-type ubiquitin-protein ligase E3 Pub1): pub1delta (deletion, microscopy) PMID:23697806; pub1delta (deletion, experimental phenotypic) PMID:25373780
- pkd2 (plasma membrane TRP-like calcium ion channel Pkd2): pkd2+ (wild_type, Knockdown, microscopy) PMID:31116668
- sft1 (SNARE protein Sft1): sft1delta (deletion, microscopy) PMID:23697806; sft1delta (deletion, experimental phenotypic) PMID:25373780
- skb1 (protein arginine N-methyltransferase Skb1): skb1delta (deletion, microscopy) PMID:8943016
- end4 (clathrin adaptor End4): end4delta (deletion, experimental phenotypic) PMID:25373780; end4delta (deletion, microscopy) PMID:25422470
- uge1 (UDP-glucose 4-epimerase Uge1): uge1delta (deletion, microscopy) PMID:23697806
- tif308 (translation initiation factor eIF3h (p40)): tif308delta (deletion, microscopy) PMID:23697806
- rad24 (14-3-3 protein Rad24): rad24delta (deletion, microscopy) PMID:23697806; rad24delta (deletion, microscopy) PMID:10996255; rad24delta (deletion, microscopy) PMID:8036497
- efr3 (protein efr3): efr3delta (deletion, microscopy) PMID:23697806
- cts2 (chitinase): cts2delta (deletion, microscopy) PMID:23697806
- rpl901 (60S ribosomal protein L9): rpl901delta (deletion, experimental phenotypic) PMID:25373780
- gmh5 (alpha-1,2-galactosyltransferase): gmh5delta (deletion, microscopy) PMID:23697806
- spc2 (signal peptidase subunit Spc2): spc2delta (deletion, microscopy) PMID:23697806
- lcf2 (long-chain-fatty-acid-CoA ligase): lcf2delta (deletion, microscopy) PMID:23697806
- wsp1 (actin assembly factor): wsp1delta (deletion, microscopy) PMID:23697806
- ppr10 (protein Ppr10): ppr10delta (deletion, microscopy) PMID:28334955
- scd1 (RhoGEF Scd1): scd1delta (deletion, microscopy) PMID:23697806
- mga2 (IPT/TIG ankyrin repeat-containing transcription regulator): mga2delta (deletion, experimental phenotypic) PMID:25373780
- wat1 (TOR complex subunit Wat1): wat1-1 (amino_acid_mutation, Not assayed or wild type, microscopy) PMID:9108274; wat1delta (deletion, microscopy) PMID:23697806
- alo1 (D-arabinono-1,4-lactone oxidase): alo1delta (deletion, microscopy) PMID:23697806
- trm8 (tRNA (guanine-N7-)-methyltransferase catalytic subunit Trm8): trm8delta (deletion, microscopy) PMID:23697806
- sti1 (chaperone activator Sti1): sti1delta (deletion, microscopy) PMID:23697806
- emr1 (ermes regulator Emr1): emr1delta (deletion, experimental phenotypic) PMID:25373780
- alg6 (glucosyltransferase Alg6): alg6delta (deletion, microscopy) PMID:23697806
- pck2 (protein kinase C Pck2): pck2delta (deletion, microscopy) PMID:19625445
- gsk3 (serine/threonine protein kinase Gsk3): gsk3-S335A (amino_acid_mutation, Overexpression, microscopy) PMID:8524294
- rga4 (Rho-type GTPase-activating protein Rga4): rga4delta (deletion, microscopy) PMID:30279276; rga4delta (deletion, microscopy) PMID:26960792; rga4delta (deletion, microscopy) PMID:29930085; 1 more
- alg3 (dolichol-P-Man-dependent alpha(1-3) mannosyltransferase Alg3): alg3delta (deletion, microscopy) PMID:23697806
- ipk1 (inositol 1,3,4,5,6-pentakisphosphate (IP5) kinase): ipk1delta (deletion, microscopy) PMID:23697806
- scd2 (Cdc42 GTPase complex scaffold subunit Scd2): scd2delta (deletion, experimental phenotypic) PMID:25373780; scd2delta (deletion, microscopy) PMID:7923372
- sft2 (transport protein Sft2): sft2delta (deletion, microscopy) PMID:23697806
- spo20 (phosphatidylinositol/phosphatidylcholine transfer protein Spo20): spo20delta (deletion, microscopy) PMID:23697806
- hsr1 (DNA-binding transcription factor Hsr1): hsr1delta (deletion, microscopy) PMID:23697806
- rpn10 (proteasome regulatory particle base subunit RPN10): rpn10delta (deletion, experimental phenotypic) PMID:25373780
- aah3 (GPI-anchored glycosyl hydrolase family 13 protein): aah3delta (deletion, microscopy) PMID:23697806; aah3delta (deletion, microscopy) PMID:16751704
- omh6 (alpha-1,2-mannosyltransferase Omh6): omh6delta (deletion, microscopy) PMID:23697806
- gas1 (1,3-beta-glucanosyltransferase Gas1): gas1delta (deletion, microscopy) PMID:21124977
- mbx1 (DNA-binding transcription factor, MADS-box Mbx1): mbx1delta (deletion, microscopy) PMID:23697806
- pek1 (MAP kinase kinase Pek1): pek1delta (deletion, microscopy) PMID:23697806; pek1delta (deletion, microscopy) PMID:10365961
- rho1 (Rho family GTPase Rho1): rho1-F40Y (amino_acid_mutation, Overexpression, microscopy) PMID:9372443
- SPOM_SPBC19C2.10 (BAR adaptor protein): SPBC19C2.10delta (deletion, experimental phenotypic) PMID:25373780
- efc25 (Ras guanine nucleotide exchange factor efc25): efc25delta (deletion, experimental phenotypic) PMID:25373780; efc25delta (deletion, microscopy) PMID:12052869
- mso1 (exocytic docking protein Mso1): mso1delta (deletion, microscopy) PMID:23697806
- ral2 (Ras1-Scd pathway protein Ral2): ral2delta (deletion, experimental phenotypic) PMID:25373780; ral2delta (deletion, microscopy) PMID:2586528
- vps32 (ESCRT-III subunit protein Vps32): vps32delta (deletion, experimental phenotypic) PMID:25373780
- ras1 (GTPase Ras1): ras1delta (deletion, microscopy) PMID:23697806
- are2 (acyl-coA-sterol acyltransferase Are2): are2delta (deletion, experimental phenotypic) PMID:25373780

Further genes annotated to more specific terms (4):
- med6 (mediator complex subunit Med6)
- pht1 (histone H2A.Z-like protein Pht1)
- sdo1 (SBDS family ribosome maturation protein Sdo1)
- SPOM_SPCC18.17C (proteasome non-ATPase regulatory subunit)
